TCF7L1 (transcription factor 7 like 1)
Homo sapiens, TFLink, small-scale evidence

Targets (15):
- AICDA (activation induced cytidine deaminase): inferred by curator [TRRUST]; PMID 29087512, 18203819
- BBC3 (BCL2 binding component 3): chromatin immunoprecipitation assay, inferred by curator [GTRD, ReMap, TRRUST]; PMID 27924024, 29087512, 29126285, 23684607
- CD4 (CD4 molecule): inferred by curator [TRRUST]; PMID 29087512, 17486074
- CDH1 (cadherin 1): inferred by curator [TRRUST]; PMID 29087512, 20053763
- CDK6 (cyclin dependent kinase 6): chromatin immunoprecipitation assay, inferred by curator [GTRD, ReMap, TRRUST]; PMID 27924024, 29087512, 29126285, 21788410
- CDKN1A (cyclin dependent kinase inhibitor 1A): chromatin immunoprecipitation assay, inferred by curator [GTRD, TRRUST]; PMID 19125693, 15856770, 27924024, 29087512, 23684607
- CR2 (complement C3d receptor 2): chromatin immunoprecipitation assay, inferred by curator [GTRD, ReMap, TRRUST]; PMID 11739509, 29087512, 29126285, 27924024
- EXO1 (exonuclease 1): chromatin immunoprecipitation assay, inferred by curator [GTRD, ReMap, TRRUST]; PMID 29087512, 19698732, 29126285, 27924024
- FZR1 (fizzy and cell division cycle 20 related 1): chromatin immunoprecipitation assay, inferred by curator [GTRD, ReMap, TRRUST]; PMID 29126285, 29087512, 20053763, 27924024
- IGFBP6 (insulin like growth factor binding protein 6): chromatin immunoprecipitation assay, inferred by curator [GTRD, TFactS_via_DoRothea]; PMID 22761861, 27924024, 14737101
- IL5RA (interleukin 5 receptor subunit alpha): chromatin immunoprecipitation assay, inferred by curator [ReMap, TRRUST]; PMID 19231596, 29087512, 29126285
- INS (insulin): inferred by curator [TRRUST]; PMID 9665477, 10567574, 29087512
- MYC (MYC proto-oncogene, bHLH transcription factor): chromatin immunoprecipitation assay, inferred by curator [GTRD, ReMap, TRRUST]; PMID 22384858, 29126285, 21788410, 27924024, 29087512
- POU5F1 (POU class 5 homeobox 1): inferred by curator [TRRUST]; PMID 29087512, 21725619
- RAG1 (recombination activating 1): chromatin immunoprecipitation assay, inferred by curator [GTRD, ReMap, TRRUST]; PMID 29126285, 29087512, 21655267, 27924024
